# Fur-2 iModulon

Organism: Escherichia coli K-12 MG1655
Source: iModulonDB, dataset precise278
Method: independent component analysis of an RNA expression compendium
Expression variance explained: 0.00%

Member genes:
- fhuA (b0150): ferrichrome outer membrane transporter/phage receptor [Inorganic ion transport and metabolism]
- fhuC (b0151): iron(III) hydroxamate ABC transporter ATP binding subunit [Inorganic ion transport and metabolism]
- fhuD (b0152): iron(III) hydroxamate ABC transporter periplasmic binding protein [Inorganic ion transport and metabolism]
- ybaN (b0468): conserved inner membrane protein YbaN [Function unknown]
- fes (b0585): enterochelin esterase [Inorganic ion transport and metabolism]
- fepC (b0588): ferric enterobactin ABC transporter ATP binding subunit [Inorganic ion transport and metabolism]
- fepG (b0589): ferric enterobactin ABC transporter membrane subunit FepG [Inorganic ion transport and metabolism]
- fepD (b0590): ferric enterobactin ABC transporter membrane subunit FebD [Inorganic ion transport and metabolism]
- entS (b0591): enterobactin exporter EntS [Amino acid transport and metabolism]
- fepB (b0592): ferric enterobactin ABC transporter periplasmic binding protein [Inorganic ion transport and metabolism]
- tonB (b1252): Ton complex subunit TonB [Intracellular trafficking, secretion, and vesicular transport]
- yncE (b1452): PQQ-like domain-containing protein YncE [Function unknown]
- ydhV (b1673): putative oxidoreductase [Energy production and conversion]
- ydhY (b1674): putative 4Fe-4S ferredoxin-type protein [Energy production and conversion]
- ftnA (b1905): ferritin iron storage protein [Inorganic ion transport and metabolism]
- preT (b2146): NAD-dependent dihydropyrimidine dehydrogenase subunit PreT [Energy production and conversion]
- yojI (b2211): ABC transporter family protein/microcin J25 efflux protein [Inorganic ion transport and metabolism]
- nrdH (b2673): glutaredoxin-like protein [Post-translational modification, protein turnover,and chaperones]
- exbD (b3005): Ton complex subunit ExbD [Intracellular trafficking, secretion, and vesicular transport]
- exbB (b3006): Ton complex subunit ExbB [Intracellular trafficking, secretion, and vesicular transport]
- bfd (b3337): bacterioferritin-associated ferredoxin [Inorganic ion transport and metabolism]
- feoA (b3408): ferrous iron transport protein A [Inorganic ion transport and metabolism]
- feoB (b3409): Fe(2(+)) transporter FeoB [Inorganic ion transport and metabolism]
- gadW (b3515): DNA-binding transcriptional dual regulator GadW [Transcription]
- fecI (b4293): RNA polymerase sigma factor FecI [Transcription]
- fhuF (b4367): hydroxamate siderophore iron reductase [Function unknown]
- efeU_2 (b4490_2)

Regulator: Fur
Function: Iron homeostasis
Category: Metal Homeostasis
Overlap with the known regulon: precision 81%, recall 13%
